# pyrimidine nucleotide import into mitochondrion

Organism: Drosophila melanogaster
Source: Gene Ontology annotations
Aspect: biological process
Evidence codes: IBA biological aspect of ancestor

The process in which a pyrimidine nucleotide is transported across the mitochondrial inner membrane, into the mitochondrial matrix.

Genes annotated directly (1):
- Rim2 (Replication in mitochondria 2): involved in, IBA

Identifier: GO:1990519
Synonyms: mitochondrial pyrimidine nucleotide import
Parent terms: is a pyrimidine nucleotide transport; is a pyrimidine-containing compound transmembrane transport; is a nucleotide transmembrane transport
